Organism: Homo sapiens
Source: Harmonizome dataset HMDB Metabolites of Enzymes
Set type: metabolite
Association: protein-metabolite associations by manual literature curation
Measurement: association by literature curation

Genes (9):
- SLC14A1 (solute carrier family 14 member 1 (Kidd blood group))
- AGMAT (agmatinase (putative))
- ARG1 (arginase 1)
- ALLC (allantoicase)
- SLC14A2 (solute carrier family 14 member 2)
- ARG2 (arginase 2)
- GPRC6A (G protein-coupled receptor class C group 6 member A)
- CTNNB1 (catenin beta 1)
- CA2 (carbonic anhydrase 2)

Gene list: Urea
A carbonyl group with two C-bound amine groups. (Chemical Entities of Biological Interest Ontology, CHEBI_16199)
Link: http://www.hmdb.ca/metabolites/HMDB00294
